# DIALLYL DISULFIDE CTD 00001321

Organism: Homo sapiens
Source: Enrichr library DSigDB
Set type: genes related to a drug: targets, kinase assay hits, perturbation signatures and literature links
Resource: http://tanlab.ucdenver.edu/DSigDB/DSigDBv1.0/

Genes (42):
ABCB1, ABCC1, ABCC3, ABCC4, ABCC6, ALDH1A1, ATF3, BCL2, CASP3, CASP9, CAV1, CCNB1, CDH1, CDK1, CLDN2, CLDN3, CLDN4, CLDN5, CTNNB1, CYP1A1, CYP2A6, CYP2E1, GDF15, GRB2, HPGD,
JUN, MAP2K7, MAP3K3, MAPK1, MAPK3, MAPK8, MMP2, MMP7, MMP9, NOS2, NOS3, PTGS2, SNAI1, TIMP1, TIMP2, TP53, VDR
